# abnormal horsetail movement

Organism: Schizosaccharomyces pombe
Source: PomBase single-locus phenotype annotations

A cellular process phenotype in which horsetail movement is abnormal. Horsetail movement is the oscillatory movement of the nucleus that takes place during meiotic prophase I.

Genes whose perturbation gives this phenotype (7):
- rec8 (meiotic cohesin complex kleisin subunit Rec8): rec8delta (deletion, microscopy) PMID:25579976
- num1 (dynein-anchoring factor Num1): num1delta (deletion, microscopy) PMID:16585273
- mal3 (microtubule-binding protein Mal3): mal3delta (deletion, microscopy) PMID:24196444
- dlc1 (dynein light chain Dlc1): dlc1delta (deletion, microscopy) PMID:11907273
- taz1 (telomere length regulator): taz1delta (deletion, microscopy) PMID:10855500
- mto1 (gamma tubulin complex linker Mto1): mto1delta (deletion, microscopy) PMID:24196444
- ase1 (antiparallel microtubule cross-linking factor Ase1): ase1delta (deletion, microscopy) PMID:15647375

Further genes annotated to more specific terms (18):
- arp1 (centractin family actin-like protein Arp1)
- bqt1 (bouquet formation protein Bqt1)
- bqt2 (bouquet formation protein Bqt2)
- cdc22 (ribonucleoside reductase large subunit Cdc22)
- csn1 (COP9/signalosome complex subunit Csn1)
- ddb1 (protein Ddb1)
- dhc1 (dynein heavy chain, minus-end directed microtubule motor Dhc1)
- dic1 (meiotic dynein intermediate chain Dic1)
- dli1 (meiotic dynein intermediate light chain Dli1/Dil1)
- iss10 (protein Iss10)
- its3 (1-phosphatidylinositol-4-phosphate 5-kinase)
- jnm1 (dynactin complex subunit dynamitin)
- mat2-Pi (silenced P-specific polypeptide Pi)
- mcp6 (horsetail movement protein Hrs1/Mcp6)
- mei4 (DNA-binding forkhead transcription factor, meiotic Mei4)
- mug5 (protein mug5)
- myo1 (myosin I myo1)
- ssm4 (dynactin microtubule-binding subunit, p150-Glued Ssm4)

Identifier: FYPO:0000197
Synonyms: abnormal dynein-driven meiotic oscillatory nuclear movement; abnormal horsetail nuclear movement
Parent terms: is a abnormal transport; is a abnormal meiotic cell cycle process
Child terms with annotated genes: abolished horsetail movement (13); decreased distance travelled by the spindle pole body during horsetail movement (3); increased duration of horsetail movement (5); decreased duration of horsetail movement (1)
